microRNA set: KLF11
Species: Homo sapiens
Database: miEAA, TransmiR Transcription factors precursor

microRNAs (500):
hsa-mir-3179-1 hsa-mir-301a hsa-mir-3175 hsa-mir-6862-1 hsa-mir-3153 hsa-mir-935 hsa-mir-6761 hsa-mir-4520-2 hsa-mir-564 hsa-mir-4660 hsa-mir-12119 hsa-mir-298 hsa-mir-4438 hsa-mir-1255a hsa-mir-1291 hsa-mir-4530 hsa-mir-1225 hsa-mir-3655 hsa-mir-548d-1 hsa-mir-185 hsa-mir-3909 hsa-mir-2682 hsa-mir-639 hsa-mir-6882 hsa-mir-4444-1
hsa-mir-4452 hsa-mir-26a-1 hsa-mir-1908 hsa-mir-6751 hsa-mir-3179-2 hsa-mir-1307 hsa-mir-941-5 hsa-mir-1913 hsa-mir-181b-1 hsa-mir-6125 hsa-mir-6729 hsa-mir-3158-1 hsa-mir-1290 hsa-mir-6871 hsa-mir-593 hsa-mir-4749 hsa-mir-3176 hsa-mir-30c-1 hsa-mir-548ar hsa-mir-4781 hsa-mir-4329 hsa-mir-3179-3 hsa-mir-4665 hsa-mir-4763 hsa-mir-3180-5
hsa-mir-219a-1 hsa-mir-6890 hsa-mir-3619 hsa-mir-4729 hsa-mir-6506 hsa-mir-10398 hsa-mir-4751 hsa-mir-6815 hsa-mir-107 hsa-mir-103a-1 hsa-mir-659 hsa-mir-6770-1 hsa-mir-29c hsa-mir-4775 hsa-mir-7976 hsa-mir-6848 hsa-mir-4522 hsa-let-7b hsa-mir-1277 hsa-mir-6089-1 hsa-mir-2110 hsa-mir-3939 hsa-mir-624 hsa-mir-191 hsa-mir-6855
hsa-mir-3691 hsa-mir-5009 hsa-mir-6885 hsa-let-7i hsa-mir-4458 hsa-mir-103a-2 hsa-mir-597 hsa-mir-4727 hsa-mir-3183 hsa-mir-4690 hsa-mir-4449 hsa-mir-5088 hsa-mir-3916 hsa-mir-6730 hsa-let-7e hsa-mir-6834 hsa-mir-4312 hsa-mir-4442 hsa-mir-5588 hsa-mir-6752 hsa-mir-130b hsa-mir-4517 hsa-mir-3652 hsa-mir-137 hsa-mir-6501
hsa-mir-7-1 hsa-mir-4676 hsa-mir-548o-2 hsa-mir-6838 hsa-mir-6844 hsa-mir-1228 hsa-mir-11401 hsa-mir-29b-2 hsa-mir-181a-1 hsa-mir-941-4 hsa-mir-3181 hsa-mir-339 hsa-mir-6793 hsa-mir-1183 hsa-mir-484 hsa-mir-933 hsa-mir-676 hsa-mir-6766 hsa-mir-6832 hsa-mir-4707 hsa-mir-6856 hsa-mir-6831 hsa-mir-3684 hsa-mir-5688 hsa-mir-5687
hsa-mir-4647 hsa-mir-7706 hsa-mir-664b hsa-mir-1181 hsa-mir-5690 hsa-mir-6762 hsa-mir-10400 hsa-mir-3192 hsa-mir-30a hsa-mir-1281 hsa-mir-4755 hsa-mir-4747 hsa-mir-580 hsa-mir-3912 hsa-mir-6743 hsa-mir-3157 hsa-mir-3193 hsa-mir-1227 hsa-mir-6852 hsa-mir-4256 hsa-mir-3679 hsa-mir-544b hsa-mir-4802 hsa-mir-1343 hsa-mir-4638
hsa-mir-146b hsa-mir-4762 hsa-mir-3164 hsa-mir-15b hsa-mir-6754 hsa-mir-941-2 hsa-mir-27b hsa-mir-3651 hsa-mir-3180-4 hsa-mir-6768 hsa-mir-4769 hsa-mir-7705 hsa-mir-4750 hsa-mir-2355 hsa-mir-6872 hsa-mir-499a hsa-mir-3662 hsa-mir-6854 hsa-mir-637 hsa-mir-5001 hsa-mir-4441 hsa-mir-101-1 hsa-mir-101-2 hsa-mir-3688-2 hsa-mir-6719
hsa-mir-6785 hsa-mir-4511 hsa-mir-3122 hsa-mir-7851 hsa-mir-4706 hsa-mir-6089-2 hsa-mir-1233-2 hsa-mir-33a hsa-mir-1249 hsa-mir-5192 hsa-mir-6845 hsa-mir-548l hsa-mir-8072 hsa-mir-10392 hsa-mir-4646 hsa-mir-1915 hsa-mir-6833 hsa-mir-550a-1 hsa-mir-6515 hsa-mir-6750 hsa-mir-6770-3 hsa-mir-548aw hsa-mir-6880 hsa-mir-7703 hsa-mir-941-1
hsa-mir-4525 hsa-mir-6511b-1 hsa-mir-6883 hsa-mir-7114 hsa-mir-3173 hsa-mir-3180-3 hsa-mir-1537 hsa-mir-6801 hsa-mir-3140 hsa-mir-6505 hsa-mir-3654 hsa-mir-5094 hsa-mir-658 hsa-mir-12127 hsa-mir-6774 hsa-mir-425 hsa-mir-4453 hsa-mir-3132 hsa-mir-6081 hsa-mir-1276 hsa-mir-3165 hsa-mir-6514 hsa-mir-569 hsa-mir-12114 hsa-mir-6726
hsa-mir-4691 hsa-mir-4728 hsa-mir-296 hsa-mir-4295 hsa-mir-30c-2 hsa-mir-128-1 hsa-mir-6819 hsa-mir-7162 hsa-mir-26a-2 hsa-mir-583 hsa-mir-6733 hsa-mir-3124 hsa-mir-4485 hsa-mir-181d hsa-mir-4720 hsa-mir-1322 hsa-mir-628 hsa-mir-4779 hsa-mir-744 hsa-mir-643 hsa-mir-1271 hsa-mir-6821 hsa-mir-6783 hsa-mir-4748 hsa-mir-6866
hsa-mir-3133 hsa-mir-26b hsa-mir-6802 hsa-mir-6878 hsa-mir-638 hsa-mir-5697 hsa-mir-3145 hsa-mir-4753 hsa-mir-6809 hsa-mir-320e hsa-mir-6511a-1 hsa-mir-6789 hsa-mir-6513 hsa-mir-7974 hsa-mir-1539 hsa-mir-6861 hsa-mir-5706 hsa-mir-4786 hsa-mir-4434 hsa-mir-3146 hsa-mir-3692 hsa-mir-6800 hsa-mir-6797 hsa-mir-505 hsa-mir-1236
hsa-mir-3199-2 hsa-mir-23b hsa-mir-3928 hsa-mir-6837 hsa-mir-625 hsa-mir-1914 hsa-mir-6764 hsa-mir-3678 hsa-mir-6823 hsa-mir-4257 hsa-mir-2276 hsa-mir-4258 hsa-mir-4723 hsa-mir-6133 hsa-mir-6850 hsa-mir-6840 hsa-mir-4420 hsa-mir-6747 hsa-mir-1180 hsa-mir-5189 hsa-mir-6798 hsa-mir-636 hsa-mir-586 hsa-mir-4774 hsa-mir-378d-2
hsa-mir-8085 hsa-mir-6835 hsa-mir-3942 hsa-mir-4519 hsa-mir-4639 hsa-mir-148b hsa-mir-3671 hsa-mir-4642 hsa-mir-5787 hsa-mir-6737 hsa-mir-6825 hsa-mir-3198-2 hsa-mir-3677 hsa-mir-4796 hsa-mir-1304 hsa-mir-4709 hsa-let-7a-3 hsa-mir-571 hsa-mir-632 hsa-mir-6079 hsa-mir-6824 hsa-mir-2467 hsa-mir-6776 hsa-mir-1255b-2 hsa-mir-4757
hsa-mir-1278 hsa-mir-6879 hsa-mir-4515 hsa-mir-6877 hsa-mir-877 hsa-mir-6806 hsa-mir-4667 hsa-mir-3180-1 hsa-mir-3139 hsa-mir-3159 hsa-mir-10397 hsa-mir-8066 hsa-mir-591 hsa-mir-613 hsa-mir-5582 hsa-mir-6721 hsa-mir-941-3 hsa-mir-454 hsa-mir-6851 hsa-mir-7106 hsa-mir-10523 hsa-mir-4470 hsa-mir-940 hsa-mir-3913-1 hsa-mir-4677
hsa-mir-3944 hsa-mir-4658 hsa-mir-937 hsa-mir-1178 hsa-mir-106b hsa-mir-4765 hsa-mir-6864 hsa-mir-4731 hsa-mir-330 hsa-mir-548h-3 hsa-mir-6749 hsa-mir-6736 hsa-mir-6529 hsa-mir-22 hsa-mir-4784 hsa-mir-548k hsa-mir-1843 hsa-mir-6799 hsa-mir-21 hsa-mir-762 hsa-mir-3194 hsa-mir-5585 hsa-mir-635 hsa-mir-2277 hsa-mir-4687
hsa-mir-548f-2 hsa-mir-4721 hsa-mir-2909 hsa-mir-1226 hsa-mir-629 hsa-mir-125a hsa-mir-761 hsa-mir-568 hsa-mir-320a hsa-mir-12115 hsa-mir-93 hsa-mir-5695 hsa-mir-3661 hsa-mir-32 hsa-mir-6853 hsa-mir-3188 hsa-mir-181c hsa-mir-6741 hsa-mir-7109 hsa-mir-6780a hsa-mir-16-2 hsa-mir-548c hsa-mir-8077 hsa-mir-6767 hsa-mir-7845
hsa-mir-6842 hsa-mir-6773 hsa-mir-609 hsa-mir-548bb hsa-mir-4479 hsa-mir-8086 hsa-mir-99b hsa-mir-5047 hsa-mir-4306 hsa-mir-548al hsa-mir-6839 hsa-mir-4999 hsa-mir-6822 hsa-mir-1293 hsa-mir-6735 hsa-mir-548at hsa-mir-5000 hsa-mir-30e hsa-mir-6804 hsa-mir-4482 hsa-mir-4710 hsa-mir-630 hsa-mir-6812 hsa-mir-6727 hsa-mir-4793
hsa-mir-25 hsa-mir-6870 hsa-mir-5089 hsa-mir-4504 hsa-mir-548e hsa-mir-6748 hsa-mir-4745 hsa-mir-4651 hsa-mir-6757 hsa-mir-7113 hsa-mir-4766 hsa-mir-6865 hsa-mir-4797 hsa-mir-4326 hsa-mir-6862-2 hsa-mir-7856 hsa-mir-1238 hsa-mir-5004 hsa-mir-4315-1 hsa-mir-95 hsa-mir-4800 hsa-mir-3127 hsa-mir-4423 hsa-mir-588 hsa-mir-567
hsa-mir-3162 hsa-mir-6728 hsa-mir-6780b hsa-mir-4440 hsa-mir-616 hsa-mir-3150a hsa-mir-5682 hsa-mir-6807 hsa-mir-4695 hsa-mir-5587 hsa-mir-3913-2 hsa-mir-6508 hsa-mir-6790 hsa-mir-5010 hsa-mir-598 hsa-mir-627 hsa-mir-942 hsa-mir-3163 hsa-mir-661 hsa-mir-640 hsa-mir-6810 hsa-mir-6786 hsa-mir-6868 hsa-mir-1303 hsa-mir-922
hsa-mir-1289-1 hsa-mir-548u hsa-mir-6875 hsa-mir-6778 hsa-mir-1270 hsa-mir-3180-2 hsa-mir-2278 hsa-mir-3064 hsa-mir-1244-1 hsa-mir-9718 hsa-mir-301b hsa-mir-6836 hsa-mir-24-1 hsa-mir-3178 hsa-mir-554 hsa-mir-3129 hsa-mir-6791 hsa-mir-5187 hsa-mir-4730 hsa-mir-581 hsa-mir-6873 hsa-mir-6803 hsa-mir-3940 hsa-mir-6759 hsa-mir-647
